Organism: Homo sapiens
Source: ChEA3 tissue library, muscle
Content: genes co-expressed with the factor in samples of this tissue

Co-expressed genes (300):
ZNF839, RP11-211G3.2, RCC1L, AK1, RP11-195F19.5, METTL15, CWC15, CAPN3, KDM8, AGAP5, MRPL46, BPIFB9P, PINK1, GRIP2, TTC23, FTCDNL1, NEURL4, APIP, TPTE2P5, SPAAR, TBC1D14, ZNF747, PRR34, C1QTNF9, MRLN,
ZBED1, SEC16B, UBOX5, WFIKKN2, ALPI, AGAP12P, ACOT6, HOXA6, ATP13A5, ZNF337, AC130709.1, C10orf143, ACSM5, RP11-141C7.2, TANGO6, CH17-270A2.2, RAD52, MAFA, CCDC192, EEF1D, TIMM23B, NFATC3, POLDIP2, GPS2, SYNJ2BP-COX16,
LGALS17A, BPHL, ZNF778, RP11-574E24.3, MALRD1, CSPG4P13, PPP2R2D, SIGLEC16, RP11-100G15.12, SMIM26, ADSL, SERGEF, OR8T1P, ZC3H10, ZRANB1, RP11-407P15.1, PELI3, KIZ, VXN, PRSS51, AP002884.2, ZDHHC4, SASH3, RCL1, HEATR4,
DRC11L, ARIH2, C20orf204, RP11-497H16.7, NUDT3, ZMYND10, PARG, GHRL, AAMDC, DUSP19, CPO, PTCHD3P1, GPR146, RAB28P5, RP11-613H2.1, ZNF671, MISFA, PPP1R2, LCT, RP11-291L22.9, CCM2L, VPS51, TSSK1A, TMEM184A, GOLGA7B,
STX17, TSGA13, RP11-702H23.2, RP4-803A2.2, TIRAP, SNUPN, NINJ2, RP11-96C23.11, THTPA, NANOS1, IWS1, ACKR5, SYNM, ZNF593, SDHAP1, RP11-486O13.5, RNF166, OR5BK1P, GRIFIN, NDUFS7, THAP3, BP-2171C21.2, KPNA6, RP11-6L6.2, R3HDM2,
ACR, RP11-123K3.4, ZFAT, ABHD16A, TMEM62, SLC37A4, DCUN1D2, AP4B1, HCG27, EIF4ENIF1, C15orf61, MTLN, TEX12, ZNF132, RP11-795F19.5, RP11-505K9.4, AC131097.4, RP11-206L10.8, TRMT44, LGALS9, PDXDC1, FBXO31, MNAT1, OPLAH, BMS1,
BP-2189O9.2, SIGLEC6, FAM161B, OR5BT1P, CASP8AP2, NDRG2, SNX18P2, SPDYE18, PIK3R6, MGAM2, TRIM45, RP11-434D12.1, VIPR2, HSFY2, PSMD7, ZBTB32, RP11-213G2.1, GCSHP3, NYAP2, RP11-84A14.6, RP11-108M9.5, BEND7, KRT42P, AC005154.7, MT1X,
AC093063.2, MUC22, ANKRD40, AC243587.1, HMGN2P5, FAM53C, LINC00674, AGAP13P, CELF6, NRG2, AC005176.2, GPR79P, RP11-885B4.2, KIF27, ENPP7P4, KRT18P12, RBFA, RP11-536P16.4, SNAPC5, EMC9, RP11-131M6.1, AGAP4, RP11-236F9.2, RP11-346J10.2, AC005255.5,
PGAM2, MLYCD, OR2C3, HLA-DRB6, TTC33, RP11-204M4.2, AC097374.2, NCBP2L, RP11-529I21.2, HOXA7, DNAJB13, PGBD4P3, RP11-96L14.7, C6orf47, HOXA10, AKTIP, SEPTIN7P9, INCA1, CCDC200, RP11-474N8.9, CTC-250P20.2, FRG2KP, EEF1DP2, MRPS6P2, TDH,
RP11-23J9.7, RP11-15B24.3, RP11-1221G12.2, RP11-986G18.3, KCNE2, ZNF586, SRD5A2, RP13-644M16.4, XXBAC-BPG181B23.6, RNASE7, SMIM2, NKAPP1, GATB, FMO2, DET1, RP11-402G3.5, ZNF32, ADAM20P1, POMT1, RITA1, INHCAP, SULT1A4, TRIM72, KRT23, SIGLEC22P,
ZNF969P, ANKRD20A17P, SPTLC1P1, AC129778.2, TRPV6, RP3-465N24.5, AC005779.2, RP11-433C9.3, KIAA0040, RP11-506K19.1, LGALS13, HMGN2P20, AC004381.8, SLC38A3, KIF28P, TMEM265, UGT2B7, CROCCP2, RP11-73B2.6, CYP4A26P, ZP3RP, GTF2IP12, GOLGA8M, MRPL35P3, DEFB131A,
RP11-382B18.5, JRK, RNASE2, RP11-252A24.2, UOX, RPS6KB2, GJB4, GLUD1P6, CCDC196, TRGV2, RP11-322N21.2, RP11-343C2.9, RP5-937E21.8, PGPEP1L, TMEM247, RP11-343C2.7, CTD-2285G11.1, C3orf85, MS4A15, GS1-600G8.4, C11orf97, REG3A, LRRC77P, RP11-262H14.11, ANTXRLP1

Transcription factor: ZNF133 (zinc finger protein 133)
